# positive regulation of membrane permeability (GO:1905710)

Organism: Homo sapiens
Source: miEAA, GO Annotations indirect mature

microRNAs (1):
hsa-miR-7-5p
